# absent podocytes

Organism: Mus musculus
Source: Mouse Genome Informatics, Mammalian Phenotype annotations of single-gene genotypes

absence of a modified epithelial cell of the visceral layer of the Bowman capsule in the renal corpuscle; it has a small perikaryon and a number of primary and secondary foot processes that interdigitate with those of other podocytes and are attached to the outer surface of the glomerular capillary basement membrane

Genes whose perturbation gives this phenotype (3):
- Arhgdia (Rho GDP dissociation inhibitor alpha): Arhgdia<tm1Ytk>/Arhgdia<tm1Ytk> PMID:10498891
- Magi2 (membrane associated guanylate kinase, WW and PDZ domain containing 2): Magi2<tm1Key>/Magi2<tm1Key> PMID:25271328
- Pdgfrb (platelet derived growth factor receptor, beta polypeptide): Pdgfrb<tm1Sor>/Pdgfrb<tm1Sor> PMID:7958864; Pdgfrb<tm2Sor>/Pdgfrb<tm2Sor> PMID:7958864

Identifier: MP:0008137
Parent terms: is a decreased podocyte number
